Set: negative regulation of phosphoprotein phosphatase activity
Species: Homo sapiens
Database: Harmonizome dataset GO Biological Process Annotations 2023
Description: Any process that stops or reduces the activity of a phosphoprotein phosphatase. (Gene Ontology, GO_0032515)
Link: http://amigo.geneontology.org/amigo/term/GO_0032515
Set type: biological process
Association: gene-biological process associations from curated gene annotations
Measurement: association by literature curation

Genes (21):
- BOD1 (biorientation of chromosomes in cell division 1)
- CRY2 (cryptochrome circadian regulator 2)
- FKBP1A (FKBP prolyl isomerase 1A)
- FKBP1B (FKBP prolyl isomerase 1B)
- GSK3B (glycogen synthase kinase 3 beta)
- IKBKB (inhibitor of nuclear factor kappa B kinase subunit beta)
- LGALS3 (galectin 3)
- MASTL (microtubule associated serine/threonine kinase like)
- MGAT5 (alpha-1,6-mannosylglycoprotein 6-beta-N-acetylglucosaminyltransferase)
- NCKAP1L (NCK associated protein 1 like)
- PPP1R11 (protein phosphatase 1 regulatory inhibitor subunit 11)
- PPP1R14D (protein phosphatase 1 regulatory inhibitor subunit 14D)
- PPP1R15A (protein phosphatase 1 regulatory subunit 15A)
- PPP1R1B (protein phosphatase 1 regulatory inhibitor subunit 1B)
- PPP4R4 (protein phosphatase 4 regulatory subunit 4)
- PTPA (protein phosphatase 2 phosphatase activator)
- ROCK1 (Rho associated coiled-coil containing protein kinase 1)
- ROCK2 (Rho associated coiled-coil containing protein kinase 2)
- STYXL1 (serine/threonine/tyrosine interacting like 1)
- TIPRL (TOR signaling pathway regulator)
- TNF (tumor necrosis factor)
